Disease: hereditary lymphedema IC
Species: Danio rerio
Database: Alliance of Genome Resources disease annotations
Description: A hereditary lymphedema characterized by autosomal dominant inheritance that has material basis in mutation in the GJC2 gene on chromosome 1q42.
Identifier: DOID:0070208
Synonyms: LMPH1C; LYMPHATIC MALFORMATION 3
Parent terms: is a hereditary lymphedema; is a autosomal dominant disease
Evidence codes: IEA electronic annotation

Associated genes (1):
- gjc2 (gap junction protein gamma 2): implicated via orthology, IEA based on GJC2 (Hsa)
